# regulation of timing of catagen

Organism: Macaca mulatta
Source: Gene Ontology annotations
Aspect: biological process
Evidence codes: IEA electronic annotation

Any process that modulates the frequency, rate or extent of timing of catagen, the regression phase of the hair cycle.

Genes annotated directly (1):
- TGFB2 (transforming growth factor beta 2): involved in, IEA

Further genes annotated to more specific terms (1):
CDH3

Identifier: GO:0051794
Parent terms: is a regulation of hair follicle maturation
Regulates: regulates catagen
Child terms with annotated genes: positive regulation of timing of catagen (1); negative regulation of timing of catagen (1)
